Organism: Homo sapiens
Source: Enrichr library Azimuth 2023
Set type: marker genes of a cell type
Resource: https://azimuth.hubmapconsortium.org/

Genes (9):
SH3YL1, CCR7, RCAN3, FHIT, CAMK4, BCL11B, LEF1, PIK3IP1, MAL

Gene set: Bone Marrow-L2-CD4 Naive
